Organism: Homo sapiens
Source: MSigDB 2026.2.Hs, GO biological process

Members (36):
ADCK1, BAX, BCL2A1, BNIP3, CHCHD3, FUNDC1, GDAP1, HUWE1, MCL1, MFN1, MFN2, MIEF1, MIGA1, MIGA2, MIMS1, MISO1, MSTO1, MTCH2, MTFP1, MUL1, NME3, OMA1, OPA1, PARL, PID1,
PLD6, PRKN, RCC1L, SIRT3, STOML2, TFRC, THG1L, TRABD, USP30, VAT1, YME1L1

Gene list: GOBP_MITOCHONDRIAL_FUSION
mitochondrial fusion
Exact source: GO:0008053
